Organism: Homo sapiens
Source: Harmonizome dataset GeneRIF Biological Term Annotations
Set type: biological term
Association: gene-biological term associations from literature-supported statements describing functions of genes
Measurement: association by literature curation

Genes (62):
MAPK1, IQCB1, CCNB1, PTK2, SH2D1A, WNT4, ABCB1, MST1R, LGALS9, CTAG1B, FOLH1, TP63, F8, STAT3, IL2, BIRC3, CDKN1A, BRCA1, RNF20, FAS, MMP9, HAVCR2, MGMT, ERBB2, LCN2,
ADAM12, ITGB5, FTO, KMT2A, API5, DPP8, SRC, CRHR1, ITGAV, TP53, IL10, TLR4, RELA, SGK1, MRGBP, GYS1, TGFBI, CD244, CCND1, PLK1, A4GALT, MAF, AQP1, IL15, GJA3,
IKBKB, DPP9, TRIM28, CD19, RELB, LAMP3, EFNB2, TP73, CFTR, IL17A, NFKB1, XAF1

Gene set: rendering
